Organism: Arabidopsis thaliana
Source: Gene Ontology annotations
Aspect: biological process
Evidence codes: IMP mutant phenotype

Genes annotated directly (1):
- DIM1B (Ribosomal RNA adenine dimethylase family protein): acts upstream of or within, IMP PMID:19929881

Further genes annotated to more specific terms (5):
- NSH3 (inosine-uridine preferring nucleoside hydrolase family protein)
- ADK1
- AT4G04880
- ADK2
- NSH4 (Inosine-uridine preferring nucleoside hydrolase family protein)

GO term: adenosine metabolic process
The chemical reactions and pathways involving adenosine, adenine riboside, a ribonucleoside found widely distributed in cells of every type as the free nucleoside and in combination in nucleic acids and various nucleoside coenzymes.
Identifier: GO:0046085
Synonyms: adenosine metabolism
Parent terms: is a purine ribonucleoside metabolic process
Child terms with annotated genes: adenosine catabolic process (3); adenosine biosynthetic process (2)
